# ABarapapap

Organism: Caenorhabditis elegans
Source: WormBase anatomy annotations

embryonic cell

Genes expressed here (5):
- egl-18 (Putative transcription factor egl-18): WBPaper00004833
- elt-6 (Transcription factor elt-6): WBPaper00004833
- hcp-3 (Histone H3-like centromeric protein hcp-3): uncertain, WBPaper00005281
- nhr-2 (Nuclear hormone receptor family member nhr-2): uncertain, WBPaper00002779
- pha-4 (Defective pharyngeal development protein 4): WBPaper00031983

Genes expressed here: WBPaper00040986 (4):
egl-27, lin-26, myrf-2, rad-54.L2

Identifier: WBbt:0005932
Parent terms: is a embryonic cell
